Organism: Homo sapiens
Source: Harmonizome dataset HMDB Metabolites of Enzymes
Set type: metabolite
Association: protein-metabolite associations by manual literature curation
Measurement: association by literature curation

Genes (34):
APOC3, APOA1, PNLIPRP2, SLC27A1, LPL, LIPF, CETP, PNLIPRP1, LIPG, APOA4, MOGAT2, PNPLA3, DGAT2, LIPE, DGAT1, APOB, CPT1B, CEL, MOGAT3, PNPLA4, LIPA, PLB1, MGLL, APOE, APOA5,
P4HB, CPT2, CD36, CES1, LIPC, CPT1A, MOGAT1, PNLIP, MTTP

Gene set: TG(18:2(9Z,12Z)/16:1(9Z)/20:3n6)
Link: http://www.hmdb.ca/metabolites/HMDB52519
